Gene set: endothelial cell development
Species: Homo sapiens
Database: Harmonizome dataset GO Biological Process Annotations 2023
Description: The progression of an endothelial cell over time, from its formation to the mature structure. (Gene Ontology, GO_0001885)
Link: http://amigo.geneontology.org/amigo/term/GO_0001885
Set type: biological process
Association: gene-biological process associations from curated gene annotations
Measurement: association by literature curation

Genes (21):
- EZR (ezrin)
- F2RL1 (F2R like trypsin receptor 1)
- GSTM3 (glutathione S-transferase mu 3)
- ICAM1 (intercellular adhesion molecule 1)
- MARVELD2 (MARVEL domain containing 2)
- MET (MET proto-oncogene, receptor tyrosine kinase)
- MSN (moesin)
- MYADM (myeloid associated differentiation marker)
- PDE2A (phosphodiesterase 2A)
- PDE4D (phosphodiesterase 4D)
- PECAM1 (platelet and endothelial cell adhesion molecule 1)
- PPP1R16B (protein phosphatase 1 regulatory subunit 16B)
- RAP1A (RAP1A, member of RAS oncogene family)
- RAP1B (RAP1B, member of RAS oncogene family)
- RAPGEF1 (Rap guanine nucleotide exchange factor 1)
- RAPGEF2 (Rap guanine nucleotide exchange factor 2)
- RAPGEF3 (Rap guanine nucleotide exchange factor 3)
- RDX (radixin)
- ROBO4 (roundabout guidance receptor 4)
- SOX18 (SRY-box transcription factor 18)
- STC1 (stanniocalcin 1)
